Regulator: mmu-miR-33-3p
Species: Mus musculus
Database: RegNetwork

Targets (32):
Ambra1, Bbx, Cldn25, Crebrf, Erc1, Ewsr1, Fbxl2, Gap43, Gjc1, H3f3a, Hnrnpu, L3mbtl3, Lrrk1, Mark3, Nkx2-2, Nppc, Pcdh17, Plpp3, Prcc, Rbbp6, Rbbp8, Rcc2, Rif1, Smarca2, Sox30,
Tpm1, Ttbk2, Ttc39a, Ube2n, Xrn2, Zc3h11d, Zmym2
